Disease: lymphangioma
Species: Drosophila melanogaster
Database: Alliance of Genome Resources disease annotations
Description: A benign vascular tumor that is composed of dilated lymphatic channels.
Identifier: DOID:1475
Synonyms: benign lymphangioma; Cavernous Lymphangioma; cavernous lymphangiomas; congenital lymphangioma; Lymphangioendothelioma; Lymphangioendotheliomas
Parent terms: is a benign vascular tumor; is a Lymphatic Vessel Tumors
Child terms with annotated genes: colonic benign neoplasm (6)
Evidence codes: IEA electronic annotation

Associated genes (1):
- Pvr (PDGF- and VEGF-receptor related): marker via orthology, IEA based on FLT4 (Hsa), KDR (Hsa)

Further genes annotated to more specific terms (6):
Axn, CG2201, CycD, Rac1, Rac2, Tet
